# SETDB1 (SET domain bifurcated histone lysine methyltransferase 1)

Organism: Homo sapiens
Source: ChEA3 tissue library, breast
Content: genes co-expressed with the factor in samples of this tissue

Co-expressed genes (300):
ZNF687, HEATR6, PI4KB, GRHL2, TRIM37, PRPF3, APPBP2, RPS6KB1, CHD6, ZFP62, PSMD6, KDM5B, VPS45, MYO5C, PPM1D, TUBD1, USP32, INTS2, CERS2, NCOA3, TLK2, ZNF217, MED13, GPHRB, SMARCD2,
ZNF572, HIPK1, BRIP1, MTMR4, EMP2, CSDE1, PRMT6, KLHL12, POGZ, SPTSSB, NELFCD, BCAS3, MREG, NRCAM, DHX40, EIF4B, TDRKH, EPB41L5, GFRA1, SIKE1, ZMYM2, BOLA1, NRAS, SYTL2, ATP9A,
NSD1, CEP15, NMD3, RBAK, FAM106DP, TBC1D30, FOXA1, KRT18, HENMT1, ENSA, CCDC170, APH1A, B3GALNT1, SLC9A2, DRC4, DTNA, ANGEL1, ZNF12, CDC42SE1, PPP6R3, ZNF786, BRWD1, TRIQK, TPTE, ANXA9,
ZMYND11, ZC3H11A, TRPM7, BPTF, BCAS2, RBM12B, ZNF629, ICA1, SMG8, HMGN1, DMXL2, TDRD5, TOP2B, MKS1, SMIM14, ADRA2C, TUBA5P, SULF2, ADAMTS19, SYTL5, FAM120AOS, TBX2, PIP5K1A, ARNT, SP1,
TRIM45, ZNF627, ERBB3, SPICE1, PSPC1, KIF22, ARID2, PCDHA11, DDX23, SF3B3, PPP1R15B, DNPEP, DSCAM, AP1G1, SLC7A2, ZDHHC20, BAMBI, ATAD2B, THOC7, SLC2A3P4, ATXN7, SIX4, KMT5B, CXXC5, POLR3C,
SPOPL, N4BP3, NDUFB8P2, MRPL9, RNF139, CAND1, H3C6, LYSMD1, HECTD1, LRRC37A16P, GPD1L, RAD51C, STRBP, ZNF138, CGN, RMND5B, MAZ, GTF2I, RP11-43F13.1, PLEKHF2, CREBZF, DCLRE1B, PARD6B, COIL, CHD8,
VSIG10, ISOC1, ZNF512B, SCAF8, LARGE1, ZFP90, NBPF19, ATG2B, GAPVD1, AP4B1, DIDO1, DDX42, ZSWIM5, ZNF75D, BAGE2, NUCKS1, RMND1, HSPA8P15, NBN, PSMD4, OCLN, CLTC, DDX6, TOGARAM1, ATMIN,
IQCE, CCDC83, IQANK1, STX16-NPEPL1, PREX1, FTSJ3, SEMA4C, GOLPH3L, RFX5, BMP7, KLHL36, SPPL2A, RP11-382A20.3, TSEN54, TYW2, CACNG4, NUP210, TTF2, SYT10, CDYL2, NBPF11, GUCY1B2, ESRP2, ZDHHC23, AFG3L1P,
PPM1H, PRPF6, DBNDD1, ZFP1, SLC25A24, NEBL, PPP1R13B, CCDC117, ELK4, SNX27, IST1, GAN, VMP1, PIAS3, ALDH5A1, NPEPL1, FBP1, ABAT, DNAJC22, TFAP2C, CPNE3, PCDHA7, ARPP19, ZNF48, LEO1,
CASTOR3P, ZNF239, GREB1, PFDN4, GTF2IP4, ZBED6, TPR, PRELID3B, RP11-15E18.5, MBTPS1, CHD4, RP5-1049G16.4, TTC39A, LLGL2, NBPF10, MON2, SAMD15, RAB15, GABPB1, TARBP2, TBK1, SLC35A1, PPP1R3D, ZNF623, PPM1E,
CTPS2, SYNJ2BP, FAM185A, SLC38A1, UBFD1, H3C8, ABHD11, MCM9, ATXN7L3B, TARS2, ZNF646, PLCG2, TMEM183A, DCPH1, PKP4, ZNF443, JRK, XBP1, TBC1D5, FREM2, INPP4B, COG4, ZNF761, SHTN1, RP3-382I10.7,
WDR88, LMBR1, AKT1, VHL, NBPF12, TADA1, CPSF6, TSPYL5, VPS72, UBE4A, C14orf93, PCNT, EARS2, RP11-146B14.1, COG3, DPY19L4, WDR5B, RANBP17, SH3YL1, TATDN1, MSX2, PCCB, ASH1L, EEIG2, SACK1B
